# Decreased Heart Left Ventricle Muscle Contractility MP:0031633

Organism: Mus musculus
Source: Enrichr library MGI Mammalian Phenotype Level 4 2024
Set type: genes associated with a phenotype
Resource: http://www.informatics.jax.org/

Genes (60):
Aars1 Abcc9 Abi3bp Adcy6 Adipoq Akap13 Alpk3 Apln Arsb Atp2a2 Cap2 Casq2 Chd4 Cnot3 Col1a1 Creg1 Crem Csrp3 Ctsl Dsc2 Egfr Emd Galnt1 Gja1 Grem2
Grk2 Hbegf Hey2 Ier3 Il18 Klf15 Klk1 Kras Lmna Mybpc3 Nek6 Nkx2-5 Nrg1 Pax3 Plce1 Pnpla2 Ppargc1a Ppp3r1 Rbm20 Rxra Ryr2 Smarcd3 Sod2 Speg Synm
Tbx20 THUMPD3-AS1 Tmem70 Tnf Tnnt2 Ttn Txnip Vcl Vegfa Zfpm2
